# ZNF837 (zinc finger protein 837)

Organism: Homo sapiens
Source: ChEA3 tissue library, fibroblast
Content: genes co-expressed with the factor in samples of this tissue

Co-expressed genes (300):
RS1 GAPDHP52 GPR45 DUSP8P2 IL13 OR4G11P LLNLF-136C3.1 REXO1L8P RP11-290L1.6 OR52E3P MTND4P20 PROP1 ENPP7 RP11-1223D19.5 RP5-837O21.2 GSTA10P RP1-142F18.2 RP11-159K7.1 PLEKHG7 ACTR3BP6 SLC25A6P1 AC019178.3 LHFPL3 VN1R87P RP11-191L9.5
AC008694.3 KLK12 TMEM252 THAP12P6 DUX4L9 R3HDM2P2 FGFBP2 TNRC18P3 SPATA31D1 AC060834.2 PRAMEF33 RFX6 POU4F2 TGM6 FIGNL2 TRAF6P1 NLRP4 CCDC179 CLEC6A RP11-417L14.1 RP11-333A23.2 SLC22A7 DPPA5 SLC16A11 MED15P6
MEIOSIN U40455.1 HAO2 OR7E37P FAM197Y8 PNCK SLC6A10P NF1P7 DLX5 UCP3 GIMAP4 CLEC12B DUSP8P1 C1orf87 VSIG8 NR1H4 NRG2 RP11-15K19.2 TUBAL3 RP11-885B4.2 CYP1D1P WDR87 HS3ST4 KRTAP4-16 PCDH8P1
RBBP8P1 SNX18P12 PRODH2 RP11-350E12.5 SH2D7 FOXI2 AC026369.1 RPL23AP35 DUX4 GABRA1 PHACTR3 UPP2 PAH ATP13A4 AFF2 NOXRED1 PURG SACK1H TMCO5B SACK1B ANKRD34A DPEP3 UCN3 RP13-608F4.5 FZD10
GARIN1B IFNL3P1 RP4-791K14.2 NTNG2 GAD2 SPDYE7P ARHGAP30 OPRL1 BSN SAMD14 MYO16 AC096664.1 FASLG AC112198.1 SUCLG2P4 SETP22 DLX3 NKD2 STAR RP11-54D18.2 RLIMP2 EXOC3L4 PROCA1 OR7E148P EPHA6
GDF7 CHRD ADAMTS18 RP11-329N22.2 ANKRD20A9P KLRK1 SEZ6L NAA11 NCF1C PHB1P9 MAFA PKHD1L1 CCDC78 MICAL2 DGAT2 TSPAN32 LMOD2 RP1-296G17.3 ERLIN2 KLF15 MESP2 PDLIM2 RP5-1187M17.10 TMEM240 MUC6
SKOR2 LRFN1 POU3F3 KLF16 FOXO3B CBARP BRSK2 ZNF48 EMCN DOK3 AC004019.10 CTC-507E2.2 KDM6B AICDA USH2A PLB1 RASA4B HS3ST2 MZT2B MTCO1P24 VXN RP11-822E23.6 KLHL25 RP5-928E24.4 GPR3
XAB2 DAPK3 TBR1 SDF4 RD3 ATG13 AGPAT2 RP11-638L3.4 ADPRHL1 CSPG5 AC009487.6 SLITRK2 FBF1 MAN1B1 STUB1 FBXW5 MEIG1 FLRT1 NHERF2 LDLRAD4 CDC42BPG TNFRSF17 NOVA1 PPIAL4G OTOA
GIPC1 RIPPLY3 POM121L9P RAB26 ARHGAP4 TMEM102 ANAPC2 MMP17 AC004386.4 MAP2K2 RFNG CYBA DMRTA1 SCAF1 BCRP1 LMF2 PFKL SPTSSB GS1-309P15.4 ZNF787 P3H3 RP11-252A24.2 EVA1B EPN1 AC008686.1
NOP53 AC092638.2 PPP1R9A EML3 ARK2C CRB1 TMEM129 HHIPL1 CHPF NUDT18 PTPRO MDGA2 GABRA3 TP53I13 ABC7-42418200C9.1 TSPAN4 TSC22D4 ATP8A2 CCDC106 ARFGAP1 NELFB GJD3 GNB2 IL31RA KLC2
ADRB1 MIB2 C1QC ITPRID1 FAM110D UBTD1 MIR9-1HG STAT6 TMEM259 SLC4A2 SHANK1 UBXN6 OR51A8P CDIPT LZTS2 EMILIN1 CCDC85B LRFN4 RP11-49P4.7 CORO1A ABHD17AP5 TNK2 ZNF358 ZFP41 SCYL1
AC004381.8 MICA FBXO17 PNPLA6 FSCN1 TOM1 HMG20B KCTD17 VSX1 ARL6IP4 ERF AC017079.3 AP2A1 C1orf122 SLC38A10 MAP7D1 UBALD1 EPB41L1 HOMER3 CCDC170 CATSPERZ NUCB1 TMUB1 HSF1 INTS1
